GO term: regulation of opsin-mediated signaling pathway
Species: Xenopus tropicalis
Database: Gene Ontology annotations
Description: Any process that modulates the frequency, rate or extent of opsin-mediated signaling.
Identifier: GO:0022400
Synonyms: regulation of rhodopsin mediated signaling pathway; regulation of rhodopsin mediated signalling
Parent terms: is a regulation of G protein-coupled receptor signaling pathway; is a regulation of response to external stimulus
Regulates: regulates G protein-coupled opsin signaling pathway
Aspect: biological process
Evidence codes: IEA electronic annotation

Genes annotated directly (1):
- grk1 (G protein-coupled receptor kinase 1): acts upstream of or within, IEA
